# NCOR1 (nuclear receptor corepressor 1) (part 2 of 4)

Organism: Homo sapiens
Source: TFLink, small- and large-scale evidence

Targets, continued:
LTBP2, CD79A, MYL4, CCZ1B, PHYH, MFSD12, PTPRJ, APOL3, RFX2, RELCH, VIPAS39, RTKN2, SH2D3A, GMPR2, BOC, DYNLT3, MXD4, PPFIA4, ZCCHC9, HMGA1, WNT11, PHYKPL, MRM3, PPP4R2, RECQL4,
AHNAK2, SH3GLB2, PPP1R14C, MRPS34, KBTBD11, ZIM2, LNP1, VEZT, MOCOS, DHCR24, DNAL4, TULP3, MRPL42, IDS, XKRX, FLI1, SEL1L2, TIGD6, EIF4G1, HS6ST3, ANKLE2, TMEM78, CHML, KIF20B, FKBPL,
EPHB4, TEPSIN, RASSF5, DBF4, FRY, ASIC1, UNKL, ING3, AGPAT4, CDPF1, COX19, PCSK9, PAN2, WDR33, TRIM4, SSUH2, OPHN1, CLK1, TBCK, SFXN1, GJB3, SLC16A10, CFAP99, ACADVL, API5,
PXMP2, IFIT3, DMGDH, PPID, RARG, IFT46, GNAI3, KIAA1958, APOB, TTYH3, MAGED1, NFKBIE, ZNF461, ZNF470, XPO5, GPR161, CAST, MOAP1, SATB1, NOP53, FTCDNL1, MPDU1, PPP1CC, CXADR, HS2ST1,
CCDC171, CUL1, CCDC106, SLC39A1, TRIB2, NGRN, CLTC, CCDC149, UBTF, HNRNPA1, CSNK2B, PAPOLA, STRA6, ZNF674, KLF5, ADHFE1, MTURN, MDGA1, MORC3, BTAF1, STEAP1B, CIPC, C3orf80, SLC9B1, NSD2,
C11orf98, AKR1C2, PSMD10, FBXO32, C5orf15, PUDP, PRKAB1, TUBD1, RASEF, NFATC4, MSMO1, DLG1, RBL2, PMS2, EPB41L4B, PLS1, FMNL3, MS4A1, SAPCD2, C5AR2, TMEM33, TSFM, ZNF526, NCOA6, SLC12A4,
TRBV7-3, SNPH, ANKRD13C, EFNA5, NKIRAS1, NHP2, TRAK2, PDLIM5, KDM2A, RPRD1B, SOCS5, SACK1A, LSM14A, OST4, TUBB6, TACR1, POLR1G, TOP3B, FRS2, F12, NAGPA, SPESP1, PORCN, MUC3A, ALG8,
R3HDM2, HNRNPL, RYBP, CIAPIN1, ABHD10, SHPK, CDT1, CIDEA, SLC8A2, FBXL20, VIL1, CFAP45, FGR, SNX24, STAP1, MCF2L, SLC25A36, FST, ABTB3, NLN, CCNL1, CASP10, KPNA5, SECISBP2, FUT5,
DBI, TMEM177, CCDC33, EIF2S2, OTUD7B, KLRK1, R3HCC1L, MSMB, TRMT2A, PCSK7, SPAM1, FAM182B, HBE1, ATG5, ACSL6, NTMT1, NCAPH, LCOR, ENTPD6, PARD6A, CAPZA1, APOL2, CPNE6, YY1AP1, TGM4,
PLAAT4, POLR3GL, GALNT12, TPCN1, HYDIN, ZHX1-C8orf76, MBTPS2, LRP12, PEF1, PHLDB2, MFHAS1, CITED1, MON1B, CMC4, CREB3L3, TMEM168, PYCR1, PTK6, ZKSCAN3, APOL6, SGO2, PTPN11, RBMXL1, POTEF, RPS16,
LARS1, CLGN, FBN3, TRIM11, MUC6, STRADB, ENPP6, ADGRE1, IL7, CERKL, CENPQ, SLC35A4, LMNB1, LYPD6B, HIPK1, HYCC2, TAF11, GAN, OMA1, SH3KBP1, SLFNL1, NAAA, CENPS-CORT, TNIK, ARMH1,
NSMCE1, CEP295NL, EIF4E1B, ATP6AP1, ALDH4A1, OCA2, SNX9, RNF121, HDAC8, TTC4, ELOVL5, PTPMT1, RPS28, RAB5A, TPH2, FFAR3, HECW1, DDX28, ADAM32, TTC13, WDR13, GRIFIN, SLC33A2, TDRD5, CFAP53,
SEPTIN9, MVK, BTBD3, MYOF, RETN, CEP85L, VWCE, GFRA3, ATP1A1, DNAH2, YIPF5, CLDN23, IFNGR2, MICOS10, RABGGTA, LUC7L3, EIF5A2, S100A5, ZNF234, IER5L, CYP2C8, FMO4, PPP3R1, ARNT2, CELF1,
CYP2E1, TMEM170B, GRPEL1, FGD4, GNPNAT1, SAE1, AXL, CHID1, POC1A, CCNK, PLPP5, NUP210, SPTY2D1, TMEM8B, AAR2, ZNF669, SPATA2, ELMOD2, MDK, HNRNPD, KLRC4-KLRK1, ZNF624, FASTKD2, TMCO6, CLDN12,
IGKV4-1, C3orf86P, GLUD1, PGLYRP2, SMTN, SARDH, RSRP1, PRKCB, WDR76, ANAPC11, HLA-B, MB, ADRA2A, LIAT1, ATP6V1H, HLCS, CYP2R1, LCE1C, EEF1AKMT3, THOC6, LIN54, EMB, VIPR1, TMEM35B, SIN3B,
RNF41, MELK, ESYT1, OXLD1, YIPF3, H1-3, ODAD3, PIGZ, MIPOL1, WDR7, MMP15, GTF2H4, STAT2, ZFP14, SLC18B1, RPL5, STX16-NPEPL1, EMG1, PTPRN, DTX4, SYCE2, PLVAP, SULT1A2, CIAO1, CADPS,
LRP11, RPEL1, OAS3, RASGEF1B, ALKBH7, HP, BMS1, PYROXD2, ZNF449, GSTO1, NAA80, STAG1, PGAM1, CC2D2B, DCAF13, GRIPAP1, SIM1, LRRC8D, BSCL2, SENP5, CCN2, OBSCN, CEP164, SGCA, RAB38,
NPDC1, TRIQK, MBTD1, RASGRP1, MYO5C, ST3GAL3, PIGB, EEF2K, ZBTB1, CIB3, ZNF532, DCAF4L1, C19orf81, ANTXRL, PRIMPOL, SLC7A7, GSKIP, GBGT1, GADD45A, GALNT2, GNB1L, MERTK, GRM7, ST8SIA6, ZNF540,
RC3H2, LRRC8E, ZC3H6, MEOX2, ZNF354B, DNAJB1, CLSTN2, FZD2, SEPTIN2, HIGD1A, SAMD15, PLXNA2, DENND10, SGPP1, CHD4, PYROXD1, ABHD8, URB1, METTL6, ATP6V1G2-DDX39B, RNF208, TH, PLEKHA2, SSTR5, DTWD2,
RAB1B, NUDT16, WDR83, RTEL1-TNFRSF6B, MTCH2, MTPN, TSGA13, ATG9A, LMCD1, LCA5, REEP3, TLDC2, JUND, SAFB, FDXACB1, P3H3, PRSS22, SPTBN2, INTS5, VWA8, TTLL13, CNTRL, UTP15, VDAC1, TRIM7,
ZFP91, KBTBD7, SIRPA, CS, GCNT3, AMPD2, CST3, SPRED3, MAP3K7, COX7A2L, SENP8, RNF14, RUNX1, CLDN20, JAML, FAM161A, KYAT1, KLHL5, SEC16B, DHX58, SMC5, TMEM182, GAD1, GALNT7, NUBP1,
CD6, GSTM3, PRR16, RIMS1, NBPF11, TNPO1, THRA, IFT122, ATF3, RNF20, CABLES2, USP53, RAPGEF3, ZNF420, CHUK, TRUB1, ZNF326, GIN1, EXOSC7, GARS1, PPME1, MPI, LRRC73, SMG7, SSTR1,
ATRIP, TMEM216, MT-ATP8, NSD3, MED8, CHIC2, B3GALT6, JRKL, GSTM4, NUCB1, NHLRC2, ADTRP, COMMD4, TSC2, ARFGEF1, HSPH1, STXBP2, PACRGL, TPP2, OGFOD2, GLYCTK, PER1, ARL6IP4, UBALD2, ABI2,
REXO1, WDR45, TBX3, EFNA3, WNK2, MICU2, NDFIP1, RGS7, RIPOR1, RDH13, ALG1, TLCD4-RWDD3, NUP35, NME6, ITSN2, DPP7, ATP5MF-PTCD1, KCNQ5, SNRPE, SDK1, UBL5, STPG4, GOLGA3, SRC, IL12RB1,
ZC3H15, MROH8, NIPSNAP2, CCSER2, PAAT, TNFSF9, DMTN, SPPL3, FCMR, CAMTA2, TBC1D22B, FRAT1, TZMP1, TSEN15, RIOK1, EIF4EBP3, PSMB9, RSPRY1, ZNF212, HID1, DPH3, NTHL1, LSM5, EXOC2, SLC50A1,
FAM174A, WASHC3, FNIP1, PRIM2, LNX1, LMO3, NDUFB6, SGK1, HNRNPH1, SESN2, ELAVL1, TRPM1, USP15, ALDH18A1, ZNF641, CEBPA, RAB8A, DLG3, BRIP1, COMTD1, LUC7L2, GNG4, PRRC2A, AGMO, TNFRSF14,
CDKN2C, SMUG1, TTC28, OR51H1, AKAP8L, TREML1, GSR, SEC22C, SLC9B2, SLC17A9, RPLP0, CCDC167, ZBED1, KPNA4, USP11, ZNF606, CA11, PDZD7, PARN, RPL13A, LYAR, CNNM2, SLC35E4, ZNF81, CCL16,
TMEM63A, TPRG1, KIRREL1, CDCA7L, SZT2, BLTP1, ATP6V1A, PSMD9, SH2D6, BNIP2, TANGO2, PITRM1, SUSD3, TKFC, PLCG1, TCP11L1, CHTF8, USP1, ACVR1, JUP, APMAP, IL17RC, HDAC1, HOXC10, KIF1C,
PYGO2, CRIM1, TPRN, TTI2, MALSU1, ZMYM4, MIMS1, SLC8B1, NEDD8, C8orf48, RASGRF1, CHCHD4, HAGH, TRAF3IP2, C8G, ZNF668, PPIL2, CASP3, CTPS1, CHCHD6, CCPG1, STAP2, ITGAL, RXFP4, LAMP2,
DAP, U2AF1L4, GADD45B, CARD8, IER5, CPSF6, CSNK1A1, ZC3H11A, RXRG, FHAD1, ANKS1B, LAGE3, UBL4A, RHOBTB1, UBE2G2, PJA2, MIOS, METTL8, TTC17, PPIA, SCPEP1, TIA1, CFAP184, RRAGA, PPP1R7,
DBP, RNF146, PCBD2, MADD, FAM178B, FOXQ1, HACL1, NADSYN1, WWP1, HEPACAM2, C19orf48P, TRAF1, ATP1B3, FBXO31, DONSON, NIPAL3, NSUN3, ABHD13, PLAAT5, PLEKHH1, LMO2, RIN2, KLRG2, PEX5, AK1,
TSPAN18, OPLAH, KCNIP3, TMEM59, ZNF875, MUC1, CATIP, EXOC8, MAST1, MYLK3, KIF6, ALG11, NR0B2, FGF9, LPIN3, CCDC78, ZNF579, CFAP298, RAB24, AOPEP, KCNH2, FAM220A, INPPL1, TMEM210, NF2,
ARHGAP18, DENND5B, SUV39H1, FITM2, UBE2D3, ZBED10P, PAK4, RSPH1, AFP, TMEM79, CFL1, CACNA1D, SPG7, CUL7, YBX2, SIGLEC15, ATF6B, CAMK2B, MATR3, TBX4, ARRDC2, PABPN1, PIK3C3, KAT5, SPA17,
IFI35, RPS12, ZFP64, COL1A1, LDB1, ARHGAP29, RAB20, ASNSD1, SLC67A2, INO80C, NAA50, KCNJ10, CREB3L1, DNAJC16, PCLO, PKN1, USP22, PSMA6, LIG1, CALHM5, IGF1, FOXB2, PLEKHB1, SAMD4B, SIAH1,
EPHB3, RFWD3, MIMS2, DLX2, H2AC12, RNMT, PET100, HERPUD2, UHRF2, GOLIM4, B3GNT5, INTS13, CROT, OR8D4, ANAPC2, SNORC, SKA1, VWA1, GPR35, PRKAR1B, WWOX, ZNF443, ACSL3, NR3C1, AANAT,
HMGCR, APLNR, NMU, SF3B3, TKT, THAP5, ITGB5, PA2G4, APBA1, CLEC7A, DUSP15, NUP42, CADM4, SKIL, CHD7, KCNA2, CNBP, GOLGA2, STYK1, CCDC170, GGA1, EIF2D, NRXN2, CFAP263, CRTAP,
GPR21, TCEANC, RPIA, STOML2, AIMP2, CC2D1B, TBX21, TRIM14, PASK, LST1, BORCS7, SSBP3, METRNL, MAPK8, KDM5B, FXYD3, TIPE1, FBXW2, WDHD1, CDC42BPG, AGAP3, TAS2R5, H2AC21, NDRG1, N4BP1,
DNAH6, SLC25A29, SLC17A3, MTRF1, UBE2D2, WDR90, CAMK1, VPS26A, CASTOR3P, TROAP, ATXN7L2, ELMO3, WNT2, NEURL1, RNF19B, MASP2, ZFP2, RANBP17, GALR3, ALOX5, CARS1, SCLY, NAA25, GART, SPTBN4,
HPCAL1, C6orf52, GIPC2, STX10, ANKMY2, LEMD1, CRYAB, ELOC, ACSBG1, DEPDC4, CLIC1, PRKAA1, ZNF211, BRMS1, RCC1L, SLC26A10P, PARP10, GFUS, MED13, METTL1, ZNF774, TMC1, YPEL5, PLEKHA7, FOXA3,
HMGB3, CPOX, AOAH, RABEP1, ZNF26, CCL4L1, ACACA, SHLD1, RUBCN, RCBTB2, SCARF1, RHOT1, USHBP1, ZNF165, NFATC3, RAB11B, SFRP5, NEDD4L, ZNF827, RIDA, NUB1, SEH1L, LANCL2, PRAG1, TNFRSF6B,
CMTM6, F3, GSTK1, TRMT11, SGSM3, PHKA1, IQGAP1, TSPO2, METRN, CTNNA1, SYNGR1, CLIC6, ESPL1, UQCC2, CENPN, ZNF277, MED1, CANX, SOCS6, EPRS1, BMP6, CSF1, BBS5, WDFY3, PRR4,
ASCL2, NKG7, LINC02693, UNC79, BLOC1S5, BORCS5, NRL, CACNA2D3, DSTN, IPMK, OSER1, RETREG2, RTL5, RPS29, AAK1, CGAS, GATAD1, CLDN1, BATF2, C7orf25, ATP11A, LAX1, SIPA1, KCTD16, CISD3,
ABHD18, DCTN5, SOS1, ARRDC1, PRKRA, PDCL, SEZ6L, CRIP1, GARNL3, SNED1, ARHGAP11B, IRX4, REPS2, CBX5, AQP8, GLRX2, EMP3, RPS6, RIMBP3, ASH1L, C19orf38, ASF1B, CRELD1, METTL26, SGSM2,
URGCP-MRPS24, CHMP4B, CNKSR3, RBM17, SLC35B3, YY1, MTARC1, MMP28, NFIL3, KIF11, PPARD, STON2, ZNRF3, AMMECR1, RACK1, LGALS9, FBXL19, TTC7B, SPATA33, RABGAP1L, TTLL3, PRKAG2, CIRSR, TNFAIP3, HCFC1R1,
PCSK5, HUNK, KMT2E, ABCC1, SLC44A4, HAL, NPIPB2, FSD1L, RND3, ARHGEF18, FBXL16, UGT2B10, DCAF4, ZNF770, SLC25A28, LRRC8A, GATD3, MYO1C, RAD51C, SPIRE1, HTATIP2, MB21D2, POFUT3, TMEM214, DLGAP1,
TLE1, YLPM1, PAPOLG, SEL1L, PIK3AP1, CORO1A, DDX27, DNAH7, MED25, SAR1B, NRIP2, SNRPD1, METAP2, S100A11, GPR155, GLCE, PDHA2, SCUBE1, TNFRSF19, NOXA1, PHPT1, WNK1, ORC5, GTF2A2, WAC,
N4BP2L2, QTRT1, MPIG6B, RIPOR3, IGLV7-46, NUDT2, PRR13, THYN1, PTPRK, PLEKHM3, TNFSF4, AGFG2, ZNF766, BCLAF1, TUBA1A, CEBPZ, TSPAN12, PRTG, DPP3, DTNB, BIVM, MAPK3, SUSD4, ARID5A, CD55,
MC1R, APBA2, BAG2, PPIH, ZNF286B, OR7A17, LRPAP1, NHSL3, EIF3E, ETNK2, WDFY1, ZFP1, SPINK4, PITX1, ALOXE3, IGFL2, LSP1, NR1H2, SENP3, FICD, PAQR8, EVI2A, TFEC, TMCO1, DNAAF5,
NMRAL1, ITPKC, TNFAIP8, ZDHHC18, FHIP2A, ZNF689, IFT22, HSPE1, ATXN10, ANKHD1-EIF4EBP3, TFF3, IMPDH2, RFX1, TACC3, SBNO2, LRIF1, GPX3, ASCC1, ARPIN, SBSN, EID2B, MAML3, SLC2A8, WDR4, HK1,
ELSPBP1, CPLX1, SFT2D3, MLLT11, GDF9, RNF39, THRAP3, NIF3L1, CASP9, ANAPC4, SLC38A1, ZBED11, THOC5, LAP3, NUPR1, ATAD3B, TBC1D14, GORAB, DKK1, ADSS2, CSF1R, ZNF707, KDM3B, ONECUT3, MIR1915HG,
TNFSF15, CRCP, SAMSN1, FANCC, CDCA8, TCIRG1, MYEF2, SRPRA, CRYBB1, SENP7, KLHL3, GLRX5, SULF2, GRM3, PGD, ZNF552, GABBR1, TNIP1, GUF1, MAFK, ZNF441, RNF141, MYO19, UPK3BL1, IPPK,
ZNF446, AP2M1, NCKAP1L, C12orf57, MICB, PDLIM1, RLF, STPG2, L3MBTL4, ZNF473, PTGER4, HENMT1, SMC2, TINF2, EPS15, RBAK-RBAKDN, ZNF574, CDC42EP5, AXIN1, SHROOM3, RGS11, AP4E1, NPL, ARSA, MAP4K2,
MACIR, VAV1, MYO1H, TRIM6, CRKL, PTCD3, RUNDC3A, ARSB, RHBDF2, STAB2, MOSPD2, MPG, RBM42, BANK1, LINC03040, ANTXR2, PGAM5, GVQW3, BBS4, PPP1R15B, DISP3, PFN4, PUS7, HPS4, NDE1,
MTIF3, ZNF575, PGPEP1, MMADHC, IFI30, KCP, FAM169A, EMC1, H1-0, SUN1, NT5DC2, RTP3, MRPS9, NBEAL1, CYSLTR1, GRK6, ACVR1B, NUDT4, PLLP, WDR44, MAFG, UNC50, CUTA, CDK1, TAF1D,
MARCHF8, MIER1, CENPM, ITM2C, RPL4, SWSAP1, SUSD5, SERINC1, FNBP1, METTL15, DCHS2, RIOK2, PHAX, GPC2, BCAS3, LRATD2, PCMTD1, SLC39A8, TBC1D22A, PRMT2IP, UBE2M, ZNF557, MGAM2, CYB561A3, ACTL6A,
ETV6, MAP1LC3B2, STIMATE, AKR1C3, SIRT2, TIMM23, RTCA, HYAL3, MRPL13, HNRNPH2, LACTB2, KHSRP, AARS1, CORO2B, MALL, DDIAS, C21orf58, ZNF721, PLCL1, CD44, LCLAT1, FBXL14, BLOC1S2, NXT1, CD40LG,
IMP3, CLN5, TAS2R41, AURKB, CRACR2B, ZNF268, ZFYVE21, GDF2, FHL1, PI16, SRRD, FAM53C, TLE2, WDR37, DUSP2, SYF2, RHCE, ANKRD10, TPRKB, MGARP, SLFN11, IGLC2, NAGLU, DCTN1, AMDHD2,
NELL2, EIF3L, PPIL4, LSM2, KCND1, ANAPC10, MTARC2, ZNF646, MAPK1, LRCH3, RORA, MYEOV, RBPJL, SNAPIN, PDGFRA, NPBWR2, ERLEC1, FTSJ3, RALB, SPC25, PKD2, COX16, TP53BP1, ASB1, ZNF610,
ITGAE, AWAT2, MAF, ANGPTL8, TLE5, BCR, C1orf174, PTP4A3, BHLHA15, EIF3G, CYFIP1, MED16, MTMR1, C19orf12, ZNF512, ZBED6, PLCB2, PARP16, APBA3, MKRN1, POLR1D, REEP6, ABCG2, RSL24D1, FKSG59,
SETD2, CLCF1, ZNF541, LAMA2, CAPN5, ATP6V1D, PROSER3, TRAF6, TBC1D21, PIGV, ACTR3, TRIM56, ABCC3, RBMS3, RAB5C, WDR48, TMEM272, MEIS2, FCER1A, AMD1, SGTA, MAN2A1, WDR5B, GON4L, ACO1,
P4HA3, CSRNP1, CCNG2, VCAN, LAT2, HSPG2, TEN1, UQCC6, BTBD19, VRTN, TMC6, PPP1R9A, RRN3, CHSY1, NCS1, PHLDA2, SFR1, LYZL4, ATP13A1, WDR81, HIVEP2, RPL24, CLK2, SLC31A2, MRPL11,
SPAG4, CCHCR1, TBCA, PHGDH, DHX57, CSGALNACT1, ZNF740, ZNF354A, RAB3GAP2, RNASEH1, UBA5, ZMYND12, CYGB, SLC26A11, GEN1, ZNF562, TRUB2, CENPV, LNPEP, PDLIM4, PRADC1, AGAP1, MICAL3, OPTN, ARL6IP5,
SLCO4C1, CCDC88B, WDR17, BAZ1A, DDX5, KRTCAP2, RITA1, PHF7, STK32A, ZNF215, SNX12, DLEU7, ATP5PB, ZKSCAN1, C1orf52, TMEM71, CLPB, HEBP1, ALKBH8, MCIDAS, GSX1, ZSCAN29, ARL2, SORBS2, FZR1,
EXOG, M6PR, ARHGEF38, CMPK2, TPD52L2, MPP2, DCBLD2, PRRG4, DCUN1D5, BUD23, C17orf67, ESS2, PNPLA3, STX12, UBN2, PAIP1, SPCS1, PSMD11, SMAD2, USP20, SLC25A12, PDP2, KRT18, GYPB, VPS26B,
CRYZL1, PWWP3A, PXT1, RAB3C, KATNB1, DSP, SKIC2, APPBP2, CEP295, POU3F2, ZNF791, H2AZ2, CCNE1, VMA21, PTPRN2, SPMAP2L, SNX21, ENPP3, GBP5, LCN12, PAPSS1, PLAGL2, KIAA0753, POLR1E, SDHAF4,
KRR1, ODAD1, TFDP2, TCP11L2, SOCS7, SMG1, SCG3, CDC42EP1, ZKSCAN2, RSAD2, GOLGA4, DNM1, ANGEL2, SUCLG1, PLP2, LATS2, DYNC2I2, HBG1, RTN4, SLCO4A1, MICU1, C11orf68, RHOC, VPS35, GEM,
NDUFB7, KIF15, ZNF134, EML1, RBM12B, PPP1R12A, ATG16L2, ZNF16, PRX, CDNF, BORCS8, NCKAP5L, OR52W1, POLR3D, FAM13C, APRT, SDF2L1, BPI, COL2A1, MOGAT3, CTNND1, S1PR5, PANX1, RBM20, LRRC49,
KHDC1, NBDY, FLNA, ICA1, ZC3H12D, PEX10, AKNAD1, ORC3, BAZ2B, ANKRD2, WASHC5, DHX8, PSME3IP1, SSR3, RILPL2, HNRNPH3, LSG1, GRIP2, SCML1, EIF2S3, MSRB1, NET1, CAPN7, TRMT44, CASKIN2,
UCP3, PPARGC1A, ZNF407, SLC16A9, POLR1A, GRHL2, KICS2, GPN1, MSH3, TUT4, CCNH, IWS1, FPGS, RASGRP4, AGRN, AKR1C4, DMXL1, S100A14, SZRD1, RGS2, FNTB, TMIGD3, SRPK2, STK32C, TLCD2,
ARL4A, APBB1, MRPL19, TMUB1, LRRC41, ADGRE5, GRAMD2B, MSH5, CMC1, ZNF558, DENND2B, SLC4A2, EIF2S1, ZNF605, CLCC1, ITGA4, ALPK1, CDIPT, ATP6V1G2, PRKCZ, GLMP, CTTNBP2, TXNL4A, KCTD3, SUGCT,
IFT88, EEF1AKMT4, FABP2, PRAF2, INSL3, SEM1, BEX3, RMP64, ZNF320, DNAJC21, POP4, CELF4, FAM167B, DGAT1, GDPD4, VPS50, PAG1, SIRT5, CMBL, ATG7, GOSR2, C1QBP, KMT5B, CEP19, ARF3,
SYTL1, IGFLR1, MMP2, COA5, GATA6, AFG1L, SEPTIN3, DDX42, PHF5A, WDR46, CTCFL, KCNG3, CEP72, AKAP3, ZNF697, HOOK2, IFI16, GNAI2, PDIA5, FAM117A, BBOX1, SLC31A1, EFCAB6, NXT2, SLC12A9,
DCLRE1A, CRYBA2, CCDC80, TICAM2, RNPC3, C18orf21, IGBP1, TBCD, CDC26, PTRH1, RNF111, ATP5PO, TALDO1, CA2, SHISA5, ATP5MC3, CENPU, ASB2, LRP1B, MCFD2, GSK3B, GGT6, GTF2F2, SP1, AGXT,
FRS3, METTL17, CAV2, WIPI1, LSM3, TSKU, MCL1, CHST10, NDUFS1, AR, TMEM256, EIF3A, BLTP2, POLN, PLEKHG7, ABCB8, CWF19L1, DENND6A, AHCYL1, TNKS, HIVEP1, SPMIP2, CDS2, PEX11G, SCAMP3,
TRIM46, DNAJC8, BLCAP, SLC16A7, TRAJ23, LAMTOR5, LYSMD4, PIGW, PLA2G2C, ZNF383, TMEM169, ZNF804B, NECAP2, GEMIN6, RGS3, TNFSF13, TSLIG3C, UBE2J1, ACO2, SUCNR1, PTER, ADAT3, CXXC1, SAV1, PALLD,
RHOA, MED12, CPEB4, P2RX4, CPSF2, ZNF226, WNK4, AMPD3, PMEPA1, KLF16, PGM2L1, PPHLN1, MRPL32, FAM156A, SLC12A2, NDRG2, DNAAF3, ZBTB26, P2RX6, PSMB5, ZFAND2B, CLBA1, WAS, RCOR2, PDLIM2,
TAMM41, SEPHS1, UBE2O, ANXA11, ATP10D, STMP1, ZNF467, UCHL5, RPS6KC1, SRCIN1, MTRR, AKAP13, ZNF462, TCTN2, BMPR2, TIMM29, CERS1, SAXO6, CILP2, COA6, HPR, STARD6, NCKAP1, CCDC62, SLC7A9,
CYB5D1, TRAPPC3, TMPRSS3, NUBP2, SLC6A15, ZBTB6, SNRPF, ZNF282, RPL28, P4HA2, SQLE, TIFA, PEMT, SNAPC1, INSR, ATAD5, PAICS, SLC35D4, ZNF611, USPL1, SNAPC4, CTTNBP2NL, FOXJ2, TRAJ7, CCDC82,
CDA, TMEM267, RBBP7, ZNF587, CLEC16A, CCDC3, ETV4, FOXRED2, FAM216A, ROCK2, TM2D3, RPL18, ANKRD36B, IRX5, SYNPO2L, GPR63, DCUN1D3, KIF13B, DMWD, ZNF891, PABIR2, TELO2, YPEL2, GCC2, LMAN1L,
UBB, KCNK6, ERI1, HTR4, CCNYL1, MAF1, ADAMTSL4, MT1X, RAB23, ECE2, KBTBD4, RHOQ, OR6C70, EIF2A, GSDMD, BRICD5, LRR1, HMOX2, PTGR1, TXNDC17, H2AC25, ERCC6L, ZNF582, DVL1, RNF138,
RPS15A, ZBTB4, FBXW4, LRMDA, RPL17, PANO1, NOG, MEGF9, RPL7L1, CC2D1A, STK35, STAT5A, NEK7, ZNF510, PCBP2, DDR1, TTI1, CFAP206, GOLPH3L, SERPINB5, ANGPTL4, ATP5IF1, WDTC1, TM4SF1, RBL1,
FBL, NACAD, POGLUT1, UBFD1, TRMT1L, CCDC146, APC, HLTF, LIME1, SPC24, TOM1L1, STARD8, LSM8, PPP5D1P, IRS2, RAB39B, MGAT4A, DHX9, MAB21L4, LYPLA2, PSMD7, DNAI1, DNAJB11, MMP16, SNX13,
GATAD2B, HNRNPLL, FAAP100, SCNN1A, ISG20L2, DRC8, TREML4, SDE2, PSMB3, DCTD, ARMC10, CHMP1B, SLC38A6, PRR14, HSPA13, GNB5, CDS1, PDZD9, CCDC15, DDX51, CDC25B, AGA, HEATR6, NPAS2, ZNF140,
ZNF133, UQCC3, COQ6, MAN2A2, LZTS2, SEC24B, TDRP, AUTS2, PLA2G12A, TSHZ2, TLR5, KLHL13, DMAP1, HCRT, ULK3, XRRA1, CDC123, LUZP6, MYLK2, INPP1, MSH4, SFPQ, ASPH, PLTP, RAB17,
THAP2, MTCL1, AMACR, TAF6, PIDD1, STK38L, ZNF684, DNASE1L1, ETV3, RPL34, ACAD9, NANOS3, NASP, DUSP18, RUSF1, XRCC4, ARHGAP1, FAM184A, VEZF1, DGKD, PRRT1, SRSF10, ATAD2B, ABCC8, STXBP5L,
NARF, APAF1, NUMBL, ZC3HAV1, CILP, ERRFI1, CD46, GLYATL1, ANXA7, M1AP, ACADSB, MICAL1, BICRA, ARL16, CCT7, HEMK2, MRM1, TBL1X, EARS2, LTBP3, DDRGK1, FBXO46, NID1, SLC39A14, EGF,
MBD1, POU2AF1, KGD4, COQ8A, C5orf47, CLIP3, AKT2, TNRC6C, KBTBD12, CALM1, UNC80, RASD2, PIK3R5, PAFAH1B1, ACTN3, NKD1, KLF13, CYP26A1, DYRK2, GPR101, PSME2, RPL26L1, TNPO2, SPRYD7, MIDEAS,
PSG4, PCID2, OXGR1, SEMA4B, EVA1C, TIMM44, OR7G1, ZNF580, DPY19L4, TPST1, LARGE1, EXOC3L1, DDX21, NUP98, TMBIM4, LHX2, GGPS1, VPS13A, SLC35D1, VEGFA, RABL6, SLC41A1, SYNE1, UGT1A8, POT1,
TSGA10, EPG5, MARK2, IRAK3, FAM53A, CACNG2, CCDC121, ARC, ISL2, ITPKA, GLIPR1, CNIH1, KRT36, ZNF71, DSG2, TEAD2, ENGASE, UGT2B17, UBE2W, HPF1, CIBAR1, NMI, LRCH4, ZNF141, PAPLN,
SSH3, MEGF10, DNAJC13, TMEM237, UBAP1, SEPHS2, ARHGAP19, MELTF, ALDH3B2, ZNF708, H3C1, PNPLA7, FAM151B, HTR2C, INTS3, SLC22A23, TRIAP1, VARS1, PLAU, SLC35F5, KCNQ4, CA1, SLC30A3, TMOD3, HIP1,
HAMP, ZNF565, RGS16, RTL6, USP34, SLC26A4, GPR141, ZCCHC10, CD164, SLC30A7, COX7C, TMED1, ARL10, TEX52, ZMYND8, ICAM5, FAAH, FKBP4, CABIN1, YBEY, KLHDC2, YAP1, PLK5, CCDC125, IGLV9-49,
PSMF1, GET4, MRRF, B3GALNT2, LYRM4, KANK2, TSPAN14, ACP5, OGT, TAGAP, TPR, SDR39U1, SOD1, ZRANB3, SNRNP48, AFG2A, MMP14, SCOC, DUSP8, PRICKLE2, CPED1, RGS20, ZNF747, PTTG1IP, TRIM52,
CDAN1, SLC25A39, CLSTN3, TMTC3, DENND2A, CA13, CLIP4, FDX1, TTL, OXNAD1, CD2BP2, TCF19, FGFRL1, MAST4, LYST, UGGT2, ALDH6A1, RALGAPA1, COQ10A, ORC1, GPHN, FOXI3, PTPRU, LRRCC1, IL11,
MYO1B, CA9, VSIG10, PCTP, CCDC191, PNPLA2, CLDN4, ANKRD50, ICA1L, RNASEH2B, CCDC187, MECR, NEK3, STING1, H6PD, RPLP1, DNAJC17, UBE2S, SDHAF3, HBD, SLAIN2, LONRF1, PHC1, MEGF6, RNFT1,
DAZAP1, LPCAT2, VAPB, MITD1, HNF4G, HSD17B8, MAP3K10, EPHB2, CDC42BPA, PAQR9, NAA20, GFAP, ACBD3, FBXO24, SRSF11, FBXL4, CHST15, APCDD1, PEX6, RSRC1, SPATC1, TTC39A, FCRLB, LETM1, DDX59,
PPP1R12C, SH2B2, GPRC5B, SPIN1, TBPL1, SLC15A3, MFAP4, BLMH, PHLDA1, RAD54B, GTF3A, CSPG4, CLYBL, ZCCHC4, TPI1, COX5A, ERO1A, HINT3, VCF2, GATB, ZNF239, MEAK7, RNF167, NUP62, GNS,
AHNAK, TMPO, NEU1, SPG21, SLC30A2, HMGN1, RPP40, AK8, DYNC1LI1, C5orf63, PUSL1, C2orf92, POLR2L, MTHFD2, SCN3B, USP40, RPUSD2, AIF1, PEX16, CCND1, KCNN4, ACSS2, CMTR1, BBIP1, SELPLG,
IPO9, CDC27, ENTREP3, CDC42SE2, SEC13, CYP7A1, SF3B6, CNR1, ZWILCH, EFR3B, SPIN2B, WNT10B, TOMM20L, RPS6KL1, TTC3, CNPY1, NEDD4, DRAM1, SLC12A1, GTF3C2, KIFBP, MEX3A, AAMP, LCORL, MRPL10,
ENTREP2, ADAMTS17, GTF3C6, SLIRP-OT1, SCRN2, CA5B, LAS1L, PIGL, NQO2, CDK11B, MYLIP, GNAO1, BRCA2, SRSF7, GNG10, ITPK1, TPGS2, PRM2, BRD9, HAVCR1, PPP4R3A, SYNM, PIK3CB, RPAP3, TXNDC12,
ATG101, OSGIN1, TNFSF12, DYNC2H1, LRRFIP2, CEACAM7, WDR70, LYRM1, TBL3, ADAM23, ANKRD54, WBP1L, CALCOCO2, SORCS1, INSIG2, BOLA1, DAP3, CD83, OSBPL1A, VPS37A, CEP170, NDUFA7, ZFP69, FAM86C1P, NUDC,
C12orf60, PAPPA2, CMTR2, TYW1B, SNX32, DDX19A, GPBP1, IL6, GGH, PYCR3, AHCTF1, B3GNT8, PRR5-ARHGAP8, DEFB116, CLCN3, FUT3, PDZD2, EIF1AX, UCK1, DMKN, SMIM36, TBX18, GRIK5, C17orf58, SP8,
ZNF846, PPP1R2, C6orf163, RALGAPA2, PSMA4, UHMK1, PTGR2, PROK1, UBE2Z, ELOVL4, MTERF3, PIP4K2A, METTL25B, NBN, CUX1, UBIAD1, MAPKAP1, SLC14A1, ZNF181, SSRP1, LARP4B, NPM3, MTUS1, GPRASP3, CTSL,
SLC11A2, JAG1, COG5, PHF2, ADK, NEFL, RMI1, FNDC3B, PTOV1, MYNN, FGGY, LIFR, HDHD2, PROS1, PRKCA, IGLV1-44, ATF2, MID1, WIPF2, STEAP2, ANAPC13, TNNT1, NBR1, NTF3, UQCRH,
PTDSS2, SPATA24, PUS3, FDXR, AREL1, METTL25, KLF7, XKR8, COX7B, GPR153, TRNP1, MANF, TASL, ARHGAP11A, ERMAP, DYRK1B, SLX4IP, FAM217B, FBRSL1, DDX6, CCL1, TOR1AIP1, RDM1, ZNF10, AFF3,
NOMO3, MANBAL, MAPK12, LEPROTL1, WSB1, IZUMO1, BLZF1, IFITM5, ZHX3, MUTYH, RPS4X, TSLIG3A, RGN, DNAJA2, DUS1L, ZDBF2, CABYR, PSMA5, PLK1, ZNF543, CNOT2, GEMIN8, CRYGS, NECTIN4, POLR3K,
GLS, RAD52, BBLN, MCM3AP, EZR, KCTD1, TADA3, C10orf143, UBXN1, DDC, VANGL1, TSPAN10, IFTAP, KDF1, SSTR2, PLEK, RASGRF2, COMMD3-BMI1, HDAC10, SMIM20, SYN3, SLC16A6, STEAP4, ING1, TMEM208,
PLEKHA8, FBXW8, SLC39A7, ZNF496, BLOC1S3, PDE7B, TBC1D15, CFAP57, CCDC136, SKA3, LRRIQ1, IL13RA1, DCAF16, GTF2IRD1, ZNF232, CAMK2D, SLX9, GUSB, CASTOR1, GPX1, ADAMTS18, CCDC112, PTK7, SYNC, ABCB7,
ABHD15, SYNE2, BLVRA, TAF3, EML4, ZNF484, FOXO3, SNRNP25, ADSL, MRPL38, ZNF614, EIF1AD, LRRC40, PTGES2, ADCY3, MIPEP, MED21, CEP15, UTS2B, TSEN34, HTR5A, ARL14EP, GGN, SNAP47, RSL1D1,
NOL8, ATL3, SFTA2, DLL4, DOK1, IDUA, FAM162A, TRAPPC5, DNAAF10, ARHGEF28, SNCB, MMEL1, FAHD1, C1orf21, TRABD2B, ZPR1, MOK, BBS2, CDK2, UBE2N, LINGO1, BIRC2, FOXP4, AMBRA1, GLS2,
CNNM4, ZNF644, ABCF3, THOP1, MALT1, PGGHG, AP1S3, CNN3, ZFAND6, COMMD10, PRXL2A, CNOT1, HSPBP1, KLHL28, FAM234B, FCER1G, SEC14L1, RFXANK, DCTN4, ZSWIM6, C5orf67, RCE1, RNF212, PPAN, RBM44,
SP100, HAX1, RPS6KA3, GPD2, DECR2, MSL3, PROK2, TMC5, MATCAP1, MALRD1, TNFRSF17, MED15, EGR2, MSL1, RABGEF1, DDX54, APOD, HYOU1, IL20RA, ALDH3B1, DGCR6L, GOLT1A, C2CD2, SLC19A2, AKT1,
PITPNM1, LAMA4, ZC3H3, ETNK1, ADIPOR2, CDCA7, PEAK1, XRCC5, BCL2, CEP57L1, CMIP, CSTPP1, GKAP1, RPL3, CRADD, CERS2, HERC3, TNKS2, CAV1, CYC1, PROCR, RNF19A, POU3F1, TJAP1, PPP1R16A,
CRBN, NEB, CCDC66, EXOC5, ASAH2, PPP2R1B, TMEM105, CCDC127, SQSTM1, ACKR3, ARFGAP1, WASHC2C, ARSF, NOXO1, TATDN3, SYCE3, AASDHPPT, GNA15, GPRIN3, TEX19, GPT, ZC3H13, CWC22, CASP6, FXYD4,
ZNF700, TMEM231, CRISP1, NPTN, AP3S1, RNF207, BDKRB1, ST6GAL1, DACT1, TSPAN19, RFX5, RTCB, PRAME, EZH2, KIF21B, TRIM38, PHKA2, MICOS13, MYRIP, SFXN5, ZNF2, POLR2J3, PLPP3, CACNB3, SLC1A2,
GYPC, CIC, GPATCH1, NXPE3, SLC25A33, CHEK1, ZC3H12A, MAP4K5, GLA, MID1IP1, PLA2G15, GABBR2, COL16A1, NIBAN1, NCAPG, CD69, MRPL37, IL10RA, ILKAP, ZCCHC2, SLC28A2, METTL23, PRMT5, CNOT7, TMEM250,
MAGEE1, ANAPC7, FSTL3, IKBKB, MANSC1, RAB43, RAD51AP1, ARHGDIB, TIMM23B, TIGD4, GAS2L1, SNX30, KCNAB1, HOXD10, SLC36A1, NBEAL2, RBM14, TMEM187, MISFA, CBFA2T2, RAMAC, P2RY12, PGAP3, PLEKHA4, SLC25A44,
COQ9, WASHC4, NDUFB10, MAP3K1, IDH3A, HSDL1, KIFC2, ZNF341, PTPN7, LDAF1, GTF2A1, EMD, ITK, MAGIX, SF3B4, LGI4, CHAF1B, MRPS21, VSIG8, ALYREF, SMAD5, YTHDF3, ZNF829, GMFG, DTD1,
SPOCK2, GRTP1, CCDC34, DGKQ, EXOC7, SLC8A1, TDH, PCDHGC3, SANBR, ID2, CPSF4, NUP153, MRPS24, EFNA4, MBP, SNRPG, ESRRA, ICE1, ZBTB12, GPSM3, TMEM14A, COL24A1, PFDN6, MRPL51, PRPF18,
CEBPZOS, EHBP1L1, CKAP2, ZBTB25, HADHB, MAPKBP1, SLC5A9, LIN52, CASP4, IL32, LAPTM4A, USP21, C19orf53, GINS1, SMIM29, DACH2, TBC1D9, NOL10, PRDX6, AUP1, TMEM94, KDM4C, HLA-DQA1, MMUT, EHF,
RPS6KA4, ATRN, ZNF217, ERCC6, PRMT6, KIAA0319L, ACVR2A, MAPK11, NKAIN2, BLOC1S1, DHFR2, BCKDHB, SBK2, AHRR, ARID3C, ZNF337, PSTPIP1, SNAP29, HDAC4, POLDIP2, SCML4, MINDY3, NAIF1, PPOX, MDC1,
KLRG1, CITED2, PAN3, TMEM45A, CHTF18, SNX33, HES4, SRA1, POLQ, SPRYD4, STYX, EXD1, C11orf71, TSPAN16, LRRC23, TRBV10-2, AXIN2, C3orf38, HCFC2, SLC35H1, LPXN, YPEL3, GOT1, TRIM17, COMMD2,
TAOK3, MROH6, RAB35, SELE, FOLR2, MNS1, FRMD4B, HDAC7, SH3BP5L, AKNA, PACSIN2, MAP3K6, CEBPG, GABPB2, CHRNA10, MEIS1, LSM4, CCDC107, KIF2A, SERINC4, METTL2B, SEMA3D, TPP1, TTC27, ZNF225,
SETDB1, ARHGEF6, KCNIP2, SMLR1, CASP5, FTCD, UBE2Q1, ZNF652, TIAL1, MIDN, DUOXA1, RELA, BCAP29, ATG2A, SETX, TMEM129, THG1L, ARFGEF2, CEP350, PSAPL1, TCTN1, INCA1, BDH2, ARL13B, MEF2C,
COL20A1, CPT1A, AFTPH, CSNK1G1, LTN1, CCDC169, CYP39A1, CCNB1, ZNF792, MLEC, ANXA9, SMIM15, PI3, LBH, BICRAL, KIAA0232, DNAAF6, TLK2, AQP6, GRAMD2A, PNPO, SCFD2, TRIM35, RAB29, CEPT1,
E2F1, MYO3B, OGFOD1, POLR1H, ERH, UBA7, NDEL1, TOGARAM1, GALNT14, ZMIZ2, CRHR1, KIAA1217, SERTAD1, KYNU, PEX7, TMEM143, VPS16, DDAH2, PRDX5, ASTE1, EXT1, YDJC, DMAC2, FADS1, DCPS,
CEP63, TRIM8, ARF6, FJX1, WDR11, JMJD7, GSDMA, GJC1, KRT15, NAA16, RRS1, CFLAR, MORC2, PRKCH, ACAA1, HNRNPA2B1, VMA22, POSTN, BRPF1, SRSF2, IL4R, COA7, BEST1, IAH1, LETMD1,
CD38, NPC1, NUP85, SAMD9L, ARPC1A, MCM5, SACK1E, RCAN3, NUDT5, MYSM1, RNF112, TUBA4B, SUPT20H, HNRNPAB, CFDP1, MRPS11, HIKESHI, MARK3, TLE3, DIAPH3, TMEM255A, TRPM2, NFKBIZ, ZFP28, USP13,
NOL9, PANK1, ADGRE2, SETD4, ABT1, OR4N5, PLPPR4, WDR12, EDEM3, MT2A, SERPINE1, CTTN, TMEM106B, HERC5, EEFSEC, RAD21, DIP2B, RASSF4, DDX18, PAK1, TRIM22, ARAP2, LAMB2, NHLRC4, HEMK1,
AKIRIN1, EPHX1, SLC43A1, MED31, COX6A1, ZNF568, TRABD2A, NDST2, CINP, VPS4B, RAB32, ZNF706, ETFA, KRABD4, ULK4, GANAB, PPIF, SLC27A2, CNOT12, VPS4A, E2F5, GPBP1L1, KIZ, SH2B3, RNF215,
ZSCAN2, TLK1, JAGN1, YWHAE, MCPH1, RGS12, BCL2L14, NGDN, TTLL1, C5orf24, NFYB, VAMP5, USP33, CPM, XPC, TGFA, ZNF749, R3HCC1, ZFC3H1, RAB37, KCTD7, ITGB4, SPACA6, POLE2, RUNX2,
SLC9A6, SIRPG, CCDC43, VPS54, ZNF670-ZNF695, PFKFB2, CTSA, CRTAC1, CCDC90B, CLTCL1, ANKFN1, TWNK, PSAT1, HOOK3, TERF2, VOPP1, EEF2, TANGO6, ECSIT, NAA15, PSMD4, CAMK2N1, GIT1, COLGALT2, ZNF428,
ARRB1, ARFGEF3, ABHD17C, TUBGCP3, ZDHHC4, ADGRA3, SLC5A6, DAG1, ITGA7, AP5S1, GLT8D2, SMG8, EPN1, PRKAG1, KRABD2, PLBD1, ADORA1, GTPBP8, MAP2K6, SLC33A1, CENPA, INTS11, GCN1, CCDC18, ABCB4
